positive regulation of substrate-dependent cell migration, cell attachment to substrate
Homo sapiens, Gene Ontology annotations

Any process that activates or increases the frequency, rate or extent of substrate-dependent cell migration, cell attachment to substrate.

Identifier: GO:1904237
Synonyms: positive regulation of substrate-bound cell migration, cell attachment to substrate; up regulation of substrate-bound cell migration, cell attachment to substrate; up regulation of substrate-dependent cell migration, cell attachment to substrate; up-regulation of substrate-bound cell migration, cell attachment to substrate; up-regulation of substrate-dependent cell migration, cell attachment to substrate; upregulation of substrate-bound cell migration, cell attachment to substrate
Parent terms: is a positive regulation of cell-substrate adhesion; is a positive regulation of cell migration; is a regulation of substrate-dependent cell migration, cell attachment to substrate
Regulates: positively regulates substrate-dependent cell migration, cell attachment to substrate
Aspect: biological process
Evidence codes: IDA direct assay; IEA electronic annotation

Genes annotated directly (3):
- STK4 (serine/threonine kinase 4): involved in, IEA
- FN1 (fibronectin 1): involved in, IDA (results in movement of smooth muscle cell of trachea; results in movement of fibroblast of lung) PMID:25834989
- FBLN1 (fibulin 1): involved in, IDA (results in movement of smooth muscle cell of trachea; results in movement of fibroblast of lung) PMID:25834989
